Organism: Rattus norvegicus
Source: Gene Ontology annotations
Aspect: cellular component
Evidence codes: IEA electronic annotation

Genes annotated directly (2):
- Sntg1: part of, IEA
- Sntg2: part of, IEA

GO term: syntrophin complex
A protein complex that includes alpha-, beta1-, beta2-syntrophins and syntrophin-like proteins; the syntrophin complex binds to the second half of the carboxy-terminal domain of dystrophin; also associates with neuronal nitric oxide synthase.
Identifier: GO:0016013
Parent terms: is a plasma membrane protein complex; part of dystrophin-associated glycoprotein complex
